GO term: tetrahydrofolate interconversion
Species: Schizosaccharomyces pombe
Database: Gene Ontology annotations
Description: The chemical reactions and pathways by which one-carbon (C1) units are transferred between tetrahydrofolate molecules, to synthesize other tetrahydrofolate molecules.
Identifier: GO:0035999
Synonyms: folate cycle; folate transformations
Parent terms: is a one-carbon metabolic process; is a tetrahydrofolate biosynthetic process
Aspect: biological process
Evidence codes: EXP inferred from experiment; IBA biological aspect of ancestor; IEA electronic annotation

Genes annotated directly (8):
- met9 (methylenetetrahydrofolate reductase Met9): involved in, EXP PMID:12112238; IBA; IEA
- met11 (methylenetetrahydrofolate reductase Met11): involved in, EXP PMID:12112238; IBA; IEA
- thf1 (C1-5,6,7,8-tetrahydrofolate (THF) synthase, trifunctional enzyme Thf1): involved in, IBA; IEA
- shm2 (serine hydroxymethyltransferase Shm2): involved in, IEA
- fau1 (5-formyltetrahydrofolate cyclo-ligase): involved in, IBA
- shm1 (serine hydroxymethyltransferase): involved in, IEA
- mtd1 (methylenetetrahydrofolate reductase): involved in, IEA
- ade9 (trifunctional formate-tetrahydrofolate ligase/methenyltetrahydrofolate cyclohydrolase/methylenetetrahydrofolate dehydrogenase): involved in, IBA; IEA
